thrombophilia due to thrombomodulin defect
Rattus norvegicus, Rat Genome Database disease ontology annotations

A thrombophilia characterized by increased risk of developing arterial but not venous thrombosis that has material basis in mutation in the THBD gene on chromosome 20p11.21.

Identifier: DOID:0111908
Synonyms: THBD-related bleeding disorder; THBD-related coagulopathy; THPH12; thrombomodulin-related bleeding disorder; thrombomodulin-related coagulopathy
Parent terms: is a autosomal genetic disease; is a thrombophilia
Evidence codes: ISO sequence orthology

Genes annotated directly (1):
- Thbd (thrombomodulin): ISO from CTD; ISO from ClinVar PMID:10102456 | susceptibility, ISO from OMIM
